Organism: Xenopus laevis
Source: Gene Ontology annotations
Aspect: molecular function
Evidence codes: IEA electronic annotation; ISS sequence or structural similarity

Genes annotated directly (3):
- rad23b.L (RAD23 homolog B, nucleotide excision repair protein L homeolog): enables, IEA
- babam2.L (BRISC and BRCA1 A complex member 2 L homeolog): enables, ISS; IEA
- rad23b.S (RAD23 homolog B, nucleotide excision repair protein S homeolog): enables, IEA

Genes annotated directly: enables, ISS (4):
bag6.L, abraxas1.S, brcc3.L, bag6.S

Further genes annotated to more specific terms (9):
mindy2.L optn.L tnip2.S rnf168.L mindy2.S mindy1.L optn.S ikbkg.L tnip2.L

GO term: polyubiquitin modification-dependent protein binding
Binding to a protein upon poly-ubiquitination of the target protein.
Identifier: GO:0031593
Parent terms: is a modification-dependent protein binding
Child terms with annotated genes: K48-linked polyubiquitin modification-dependent protein binding (3); K63-linked polyubiquitin modification-dependent protein binding (6)
